# regulation of calcium import into the mitochondrion

Organism: Bos taurus
Source: Gene Ontology annotations
Aspect: biological process
Evidence codes: IEA electronic annotation; ISS sequence or structural similarity

Any process that modulates the frequency, rate or extent of calcium import into the mitochondrion.

Genes annotated directly (3):
- SPG7 (SPG7 matrix AAA peptidase subunit, paraplegin): involved in, IEA
- PSEN2 (presenilin 2): involved in, ISS; IEA
- AFG3L2 (AFG3 like matrix AAA peptidase subunit 2): involved in, ISS

Further genes annotated to more specific terms (2):
MCUB UCP2

Identifier: GO:0110097
Parent terms: is a regulation of calcium ion transmembrane transport
Regulates: regulates calcium import into the mitochondrion
Child terms with annotated genes: negative regulation of calcium import into the mitochondrion (2)
